# L-ascorbic acid transmembrane transporter activity

Organism: Escherichia coli K-12
Source: Gene Ontology annotations
Aspect: molecular function
Evidence codes: NAS non-traceable author statement

Enables the transfer of L-ascorbate from one side of a membrane to the other. L-ascorbate, (2R)-2-[(1S)-1,2-dihydroxyethyl]-4-hydroxy-5-oxo-2,5-dihydrofuran-3-olate, is vitamin C and has co-factor and anti-oxidant activities in many species.

Complexes and other annotated entities (1):
- L-ascorbate-specific enzyme II complex: enables, NAS PMID:12644495

Identifier: GO:0015229
Synonyms: L-ascorbate transporter activity; vitamin C transporter activity
Parent terms: is a monosaccharide transmembrane transporter activity; is a carboxylic acid transmembrane transporter activity; is a vitamin transmembrane transporter activity
